AT1G64380
Arabidopsis thaliana, AGRIS AtRegNet

Unconfirmed direct targets, PMID 23825216 (1):
HAK5
